hypertensive encephalopathy
Rattus norvegicus, Rat Genome Database disease ontology annotations

Brain dysfunction or damage resulting from sustained MALIGNANT HYPERTENSION. When BLOOD PRESSURE exceeds the limits of cerebral autoregulation, cerebral blood flow is impaired (BRAIN ISCHEMIA). Clinical manifestations include HEADACHE; NAUSEA; VOMITING; SEIZURES; altered mental status (in some cases progressing to COMA); PAPILLEDEMA; and RETINAL HEMORRHAGE.

Identifier: DOID:9427
Parent terms: is a intracranial hypertension
Child terms with annotated genes: Posterior Leukoencephalopathy Syndrome (1)
Evidence codes: IDA direct assay; IEP expression pattern

Genes annotated directly (2):
- Ppara (peroxisome proliferator activated receptor alpha): IDA PMID:20671072
- Bdnf (brain-derived neurotrophic factor): treatment, IEP PMID:24730417

Further genes annotated to more specific terms (1):
Tgfb1
